Gene set: SCC25
Species: Homo sapiens
Database: Harmonizome dataset CCLE Cell Line Gene CNV Profiles
Description: Human squamous cell carcinoma cell line; established from the biopsy of a squamous cell carcinoma of the tongue of a 70-year-old man. (BRENDA Tissue and Enzyme Source Ontology, BTO_0003774)
Set type: cell line
Association: gene-cell line associations by copy number variation of gene across cell lines
Measurement: copy number variation by microarray

High copy number (277):
POTEG, RNU5E-1, RNU5D-1, LINC01140, LMO4, MIR137, MIR137HG, MIR2682, LOC729987, POTEM, STPG2, ALG14, TLCD4, FLJ31662, RWDD3, DPYD-AS1, PTBP2, LINC01364, CALR, DAND5, FARSA, KLF1, SYCE2, GCDH, GADD45GIP1,
RAD23A, LOC100129620, PLPPR5, SNX7, LRRC8B, LRRC8C-DT, LRRC8C, GEMIN8P4, LRRC8D, VEGFC, GBP5, GBP1P1, GBP6, GBP2, GBP7, F3, BRDT, EPHX4, GLMN, BTBD8, RPAP2, C1orf146, GBP4, GBP1, TLCD4-RWDD3,
LOC729970, CNN3, PKN2, KYAT3, RBMXL1, GTF2B, MIR139, PDE2A, GFI1, HSP90B3P, CDC7, ZNF326, ZNF644, BARHL2, HFM1, ABCD3, ABCA4, GCLM, MIR760, ARHGAP29, CCDC18, MTF2, TMED5, EVI5, DR1,
SNORD21, LOC100131564, NUDT4B, LOC100129138, TRMT1, LYL1, NACC1, STX10, IER2, NFIX, SLC44A3, CACNA1A, RPL5, SNORA66, DIPK1A, ARAP1, ATG16L2, STARD10, MIR4692, FNBP1L, LOC100129046, BCAR3, P2RY6, RELT, P2RY2,
FAM168A, TGFBR3, SLC71A1, SLC35A3, SASS6, DBT, AGL, DNAJA1P5, OLFM3, LRRC39, TRMT13, PHOX2A, FOLR2, INPPL1, CLPB, DNTTIP2, DPYD, NBPF6, PLEKHB1, PAAF1, MRPL48, COA4, DNAJB13, LAMTOR1, ANAPC15,
FOLR3, FOLR1, RAB6A, MIR5698, PALMD, HNRNPA1P33, MIR553, RTCA, NPY4R, HENMT1, EEIG2, EXTL2, DPH5, S1PR1, SLC30A7, AGA, NEIL3, UCP2, MIR3165, LRTOMT, GPR88, VCAM1, LINC01349, ARHGEF17, VAV3-AS1,
RNPC3, FNDC7, PRPF38B, FCHSD2, NBPF4, UCP3, SYT15, NUMA1, IL18BP, RNF121, GPRIN2, SLC25A24, COL11A1, RBM15, LOC440600, KCNC4, PROK1, LAMTOR5, SLC16A4, CYMP, KCNA2, KCNA10, CDC14A, PLPPR4, LINC00842,
LOC100129216, C2CD3, FAM86C1P, DEFB108B, PRMT6, CSF1, SLC6A17, SPATA42, STXBP3, AKNAD1, LOC100133315, FRRS1, GSTM4, UBL4B, STRIP1, ALX3, AHCYL1, EPS8L3, GSTM3, TMEM167B, TAF13, GPSM2, WDR47, SCARNA2, CFAP276,
POTEH, HAVCR1P1, ELAPOR1, GSTM5, NTNG1, CYB561D1, GPR61, ATXN7L2, SYPL2, AMIGO1, GNAI3, PSMA5, MIR197, GNAT2, AMPD2, ZNF254, CELSR2, SARS1, PSRC1, MYBPHL, SORT1, VAV3, ACTG1P4, OR11H1, CLCC1,
OR11H2, AMY2B, ANGPTL1, TOR3A, FAM20B, TEX35, MIR4424, C1orf220, OR4K1, OR4K5, OR4M1, OR4Q3, OR4K2, OR4N2, RALGPS2, BRINP2, KRTAP5-8, KRTAP5-7, NADSYN1, LOC730102, RASAL2-AS1, MIR511, KRTAP5-10, KRTAP5-9, MIR488,
PAPPA2, KRTAP5-11, BEND3P3, FLJ42102, DHCR7, SEC16B, ASTN1, KIAA0040, GPR52, MRPS14, CACYBP, TNN, RASAL2, SCARNA3, COP1, LINC01098, SHANK2, IGHMBP2, TNR, CTTN, FADD, MIR548K, PPFIA1, MRGPRD, ANO1,
GSTM2, FGF3

Low copy number (499):
HIPK3 NEO1 TFF3 C11orf97 RNF180 DNAJC6 ATP8A1 FBH1 LINC02209 KRTAP10-12 AEBP2 PTPRR FRAS1 UMODL1-AS1 ABCG1 MIR4760 ZNF732 ZNF876P DSCAM-AS1 FRG1 KIF16B LINC01142 MIR3119-2 MIR3119-1 NTMT2
QTGAL SLC25A12 HSP90AA4P ZNF295-AS1 ZBTB21 CYP4V2 KLKB1 FLJ38576 TLR3 GARIN6 UMODL1 PPARGC1A SORBS2 MIR3121 FLJ23867 STX6 LINC01699 IER5 CNTN6 LHX4-AS1 TRIML1 ZFP42 TRIML2 F11 IVNS1ABP
GS1-279B7.1 MROH9 F11-AS1 MIR3197 PLAC4 BACE2 ANO2 LINC00323 DSCAM-IT1 MX2 CADM2 CCBE1 CEP350 CSMD1 TOR1AIP2 EDEM3 TSEN15 RNF2 SHCBP1L ACBD6 TRMT1L RGS8 C1orf21 RIPK4 PRDM15
LINC00111 LINC00479 LINC00112 MIR924HG MTNR1A FAM3B MX1 TSPEAR LINC00309 DHX9 QSOX1 ZNF648 MR1 SMG7-AS1 APOBEC4 NCF2 SMG7 ARPC5 RNASEL LOC284648 COLGALT2 ZNF804B LOC339975 PDZRN4 DSCAM
ABL2 TMPRSS2 TOR1AIP1 LINC00272 GLUL RGL1 TEDDM1 RGSL1 RGS16 LAMC1 MAVS FAT1 LAMC2 C2CD2 NPL KIAA0825 FAM149A KIAA1614 FAM163A LHX4 IMPA2 CACNA1E RBFOX3 ANKS1B LIPA
THSD7B TDRD5 NMNAT2 LINC01060 MGAT5 MIR3654 CNTN4 CWF19L2 NIBAN1 XPR1 KRTAP1-1 CCT6A3P YWHAEP1 ADAMTS14 ZFHX3 SNORA22 CCT6A2P LRRC3-DT LRRC3 KRTAP10-2 KRTAP10-3 TSPEAR-AS2 KRTAP10-1 CFAP410 KRTAP10-6
KRTAP10-5 KRTAP10-4 DLEU2L LOC100287704 KRTAP12-1 KRTAP12-2 KRTAP10-8 KRTAP12-3 KRTAP10-11 KRTAP10-9 KRTAP12-4 KRTAP10-10 L1TD1 PKNOX1 NDUFV3 U2AF1 ZNF117 ZNF273 ERV3-1 ZNF680 TM2D1 LOC641746 ZNF107 GUSB VKORC1L1
ALG6 FOXD3 ZNF733P USP1 MIR4711 LINC00174 AIRE PFKL ICOSLG CYP2J2 MIR4696 LIPT2 GATD3 PWP2 PRKAA2 CBS TPBGL MIR326 SNORD15A KLHL35 SNORD15B RPS3 ZNF735 ZNF736 ZNF138
TACSTD2 MIR4794 LINC01005 SWT1 ASL CRCP ITGB3BP ANGPTL3 ATG4C RSPH1 TFF1 RRP1 CSTB LOC284837 RRP1B PDXK ZNF414 PRAM1 ADAMTS10 OR2AT4 DNMT3L KCNE3 POLD3 SLCO2B1 TFF2
TMPRSS3 C8B INTS4P2 LOC100507634 MIR4426 TMEM61 MIR4422 RNF169 SERPINH1 ARRB1 RPS28 MOGAT2 GDPD5 NDUFA7 PLPP3 CD320 ZNF727 EFCAB7 HOOK1 MYSM1 C1orf87 PGM1 MARCHF2 RAB11B MIR4999
ANGPTL4 RAB11B-AS1 HNRNPM CC2D1B PRPF38A ORC1 KTI12 BTF3L4 ZFYVE9 CERS4 KRTAP10-7 P4HA3 PGM2L1 CHRDL2 SPCS2 CRYAA COA7 AGPAT3 MIR3671 MIR101-1 TUT4 GPX7 SHISAL2A CHRM3 JUN
FYB2 BSND FAM151A LOC283214 DGAT2 MAP6 KRTAP2-4 KCTD21 KCTD14 JUN-DT DOCK7 LINC00466 MSRA NRG1 ECHDC2 ZYG11A THAP12 MIR761 KANK3 TXNDC12 RAB3B CPT2 MAGOH CZIB NEU3
TTC4 MYO1F CLNS1A SIK1 PPME1 TRPM2 TRAPPC10 OMP KRTAP2-3 WNT11 C8A LOC441242 MROH7 AAMDC INTS4 USP24 XRRA1 THRSP DUX4L4 GDPD4 ALG8 NDUFC2-KCTD14 NDUFC2 PODN SLC37A1
LINC00313 LOC100507564 MROH7-TTC4 AQP11 RSF1 ZYG11B B3GNT6 AK4 MIR5095 UBE2U YIPF1 DIO1 IFT25 TMEM59 MIR4781 CYB5R5 MRPL37 TCEANC2 LDLRAD1 TTC22 DMRTB1 SLC25A3P1 LRRC42 SERBP1 RPE65
DEPDC1 IL12RB2 TPST1 CLEC4G ZNF92 CD209 CLEC4GP1 SUMO3 OSBPL9 PSG5 LINC00319 TSKU MIR1262 MYO7A LINC01547 CAPN5 RAVER2 KRTAP2-2 EMSY UBE2G2 OMA1 NDC1 LOC100506085 MIR3117 INSL5
IL23R ANKRD13C-DT HSD52 CTH GUCY2EP FCER2 MCEMP1 TRAPPC5 RETN STXBP2 PCP2 PET100 XAB2 LOC100129027 CLEC4M NRDC GADD45A DIRAS3 LINC00163 PICSAR GAB2 CACHD1 LRRC32 UVRAG PCSK9
LOC100128573 CDCP2 PARS2 LRP8 DNAI4 DYNLT5 C1orf141 SRSF11 USP35 ANKRD13C EVI5L FLJ22184 LYPLA2P2 CCL25 NARS2 CAMSAP3 SPATC1L ITGB2-AS1 ITGB2 FTCD PCBP3 COL6A1 COL6A2 PAK1 MIR186
ZRANB2 SLX9 GNG12 KRTAP2-1 UCHL1 SAXO5 ZNF358 PIN1P1 ZRANB2-DT NSUN7 SSBP3 SSR4P1 SLC35D1 MIER1 SGIP1 DCAF4L1 SLC30A9 LRRC40 SHISA3 MBD3L4 MBD3L5 MBD3L3 MBD3L2 ZNF557 PDS5A
LOC401127 LIAS UGDH CTXN1 TIMM44 PHOX2B NFIA SCP2 ACER3 CHRNA9 ROR1 MIR3942 COL18A1-AS2 ZRANB2-AS1 MIR4802 ARHGEF18 MCM3AP-AS1 POFUT2 LOC642852 MCOLN1 LSS PEX11G TMEM33 MIR708 FLJ25758
ELAVL1 WDR19 RPL9 RFC1 WDR4 LRRC8E SNAPC2 TGFBR3L ASB17 FBN3 BEND4 LHX8 ACADM PTTG2 LOC344967 PIGK ANP32AP1 MIR5579 NDUFA11 UBASH3A GBP3 TERT NRTN PRR22
